Periventricular Cysts
Homo sapiens, Harmonizome dataset DisGeNET Gene-Phenotype Associations

Link: https://www.disgenet.org/browser/0/1/0/C1839858
Set type: phenotype
Association: gene-phenotype associations curated from genetic association studies
Measurement: genetic association by data aggregation from genome-wide association and other genetic association studies

Genes (8):
- GLUL (glutamate-ammonia ligase)
- LIPT2 (lipoyl(octanoyl) transferase 2)
- NSD2 (nuclear receptor binding SET domain protein 2)
- CTBP1 (C-terminal binding protein 1)
- OCRL (OCRL inositol polyphosphate-5-phosphatase)
- FGFRL1 (fibroblast growth factor receptor like 1)
- LETM1 (leucine zipper and EF-hand containing transmembrane protein 1)
- CPLX1 (complexin 1)
